Gene set: MP_ABNORMAL_SPLEEN_SIZE
Species: Mus musculus
Database: MSigDB 2026.2.Mm, Mammalian Phenotype Ontology
Description: deviation from the normal spleen size
Exact source: MP:0002224

Members (1207):
1700025G04Rik 1700034E13Rik Abca1 Abca5 Abcb4 Abcc10 Abcc4 Abcg5 Abcg8 Abhd13 Abhd17c Abl1 Abraxas2 Abtb1 Ace2 Ackr4 Acoxl Acsl5 Acvr2b Adamts1 Adamts2 Adamtsl3 Add2 Adgrf1 Adh6a
Adnp2 Adrb2 Afdn Agbl4 Agpat2 Agpat5 Agtpbp1 Agtr1a Ahr Ahsp Aif1 Aif1l Aim2 Aimp1 Aire Ajuba Akap13 Alox15 Alox5 Aloxe3 Alpl Amelx Amer1 Amtn Ank1
Anxa1 Ap1b1 Ap4e1 Apbb1ip Apc Apobec1 Apoe Arf4 Arg2 Arhgap1 Arhgef1 Arhgef2 Arid4a Arid5b Arl16 Armh4 Asah1 Asb1 Asb7 Ascc2 Asic2 Asic3 Asxl1 Atl2 Atm
Atp4a Atp5f1b Atp5mg Atp7a Atp8b1 Atr Azgp1 B3gnt5 B3gnt7 B4galt1 B9d2 Bach2 Bag3 Bag4 Bax Bbs12 Bbs5 Bccip Bcl2 Bcl2l11 Bcl2l12 Bcl3 Bcl6 Bco2 Bhlhe40
Bhmt Bicdl1 Bicdl2 Bin3 Blnk Bltp1 Bmal1 Bmf Bmi1 Bnip3l Bnip5 Bok Bpgm Braf Brat1 Brca2 Brd10 Bscl2 Bsg Bst2 Btbd16 Btbd18 Btbd7 Btg1 Btk
Btnl4 Bub1b C1qtnf1 C4b C9orf72 Cabp1 Cacna2d1 Cacna2d2 Cacnb4 Cactin Cacybp Calb1 Camk1d Camk4 Cand1 Canx Card11 Card14 Casp8 Cbfa2t3 Cbl Cbx1 Cbx5 Ccdc110 Ccdc124
Ccdc154 Ccdc198 Ccdc25 Ccdc39 Ccl17 Ccl25 Ccl28 Ccn3 Ccne1 Ccr2 Ccr3 Ccr7 Cd209c Cd247 Cd2ap Cd36 Cd38 Cd3g Cd47 Cd5 Cd72 Cdca7l Cdcp2 Cdk12 Cdk6
Cdkn1a Cdkn1b Cdkn2b Cdkn2c Cebpa Cebpb Cep290 Cer1 Ces1c Cfap161 Cfap47 Cfap53 Cfc1 Cftr Champ1 Chd2 Chd5 Chic2 Chmp2b Chordc1 Chst10 Chst2 Chsy1 Chtop Ciao2b
Cideb Cimap1b Ciroz Cish Cited2 Clasp1 Clcnkb Cldn12 Cln8 Clnk Clock Cnga3 Cngb3 Cnot6l Cobll1 Cog5 Col10a1 Col1a2 Col27a1 Col4a5 Col9a3 Colec12 Coro1a Cox6b1 Cpox
Creb3l2 Crebbp Crlf2 Crocc2 Csf1 Csf1r Csf2 Csnk2a2 Cst6 Ctc1 Ctdspl2 Ctla4 Ctsa Ctsg Ctss Cul4a Cul5 Cul9 Cxadr Cxcr2 Cxcr4 Cybb Cycs Cyld Cyp19a1
Cyp1a1 Cyp21a1 Cyp2c70 Cyp2f2 Cys1 Dach2 Dagla Daw1 Dbnl Dcaf15 Dcaf5 Dcaf8 Dcc Dck Dclre1c Dcun1d1 Ddost Dedd Def6 Dennd10 Dhcr7 Dhfr Dhx40 Diaph1 Dicer1
Dido1 Disp3 Dkc1 Dmd Dnah11 Dnai1 Dnai3 Dnajc11 Dnase1 Dnase1l3 Dnmbp Dock2 Drd2 Drd3 Drgx Dtx1 Duox2 Dusp16 Dusp22 Dusp6 E2f2 E2f6 Ebf2 Ebna1bp2 Eef1a2
Efemp1 Egln1 Egr1 Eif2a Eif2ak1 Eif2ak2 Eif2d Eif4g1 Elavl1 Enpp1 Epas1 Epb41 Epb42 Epg5 Epgn Epha3 Ephb1 Ephb2 Epo Epor Eppin Erap1 Ercc1 Ercc2 Ercc5
Esr2 Esyt2 Etfb Ets1 Etv6 Evc2 Ewsr1 Exoc6 Extl3 Eya2 Ezh2 F9 Fa2h Fads2 Fah Faim2 Fam120c Fam124a Fam161b Fam167a Fam210b Fam227b Fam3d Fam76b Fam81a
Fancc Fancd2 Fancg Fancm Fas Fasl Fastkd2 Fat3 Faxdc2 Fbn1 Fbrsl1 Fbxl3 Fbxo25 Fbxo7 Fbxw16 Fbxw18 Fbxw20 Fcgr2b Fcrla Fdx2 Fech Fen1 Fer Fgd5 Fgf13
Fgf20 Fgf23 Fgf7 Fgl2 Fhip2b Fig4 Fkbp11 Fkbp4 Fli1 Flt3 Flt3l Flvcr1 Fmo3 Fmo5 Fnip1 Focad Foxn1 Foxo3 Foxp3 Foxr1 Foxred1 Fsd2 Fshr Ftx Fubp1
Fxr1 Fzd9 Gabra5 Gabrg1 Gadd45b Gadl1 Gak Galnt13 Galr1 Gapvd1 Garem1 Garin1a Garin2 Gars1 Gata1 Gba1 Gdf6 Ggct Gh Ghr Gigyf2 Gimap5 Git2 Gjb4 Gjb6
Glb1 Glmp Glra1 Glrb Gls2 Gm5148 Gnb4 Gngt2 Gnl2 Gnptab Golt1b Gon4l Got2 Gp2 Gpatch3 Gpatch4 Gpc3 Gpi1 Gpld1 Gpr132 Gpr146 Gpr83 Gpx7 Grb14 Grk6
Gsdma3 Gstcd Gstk1 Gstz1 Gt(ROSA)26Sor Gtf2ird1 Gulo H2bc4 Havcr1 Havcr2 Hax1 Hcfc2 Hcls1 Hcst Hddc3 Hectd3 Hells Hephl1 Hgsnat Hhat Hhip Hif1an Hk1 Hmga1 Hmgb1
Hmox1 Hmox2 Hook1 Hormad2 Hoxa9 Hoxb4 Hoxc13 Hprt1 Hps6 Hs3st3b1 Hsd17b3 Hsh2d Hspbap1 Htra2 Ica1 Icosl Id3 Ids Idua Ifi208 Ifng Ifngr1 Ifnk Igf2bp1 Igfbp2
Ighm Igkc Igll1 Iglon5 Ikbkg Ikzf1 Ikzf3 Il10 Il10rb Il17a Il17rc Il18bp Il1r1 Il2 Il2ra Il2rb Il2rg Il31ra Il6st Il7 Il7r Ing1 Ing2 Ing5 Inpp5d
Invs Ipo7 Iqcm Irag1 Irf4 Irf8 Itch Itfg2 Itga2b Itgad Itgal Itgb2 Itgb3 Jade2 Jak1 Jak2 Jak3 Jarid2 Junb Kat6a Katnal2 Kbtbd11 Kcna10 Kcnh8 Kcnn4
Kcnt1 Kcnt2 Kdm1a Kdm3a Kif15 Kif16b Kif9 Kiss1r Kit Kl Klf1 Klf13 Klf3 Klhl1 Klhl6 Klk8 Klrg2 Klrk1 Kmt2a Kmt2e Knop1 Kras Kremen1 Krt1 Krt34
Krt8 Krtap7-1 Lag3 Lamp1 Larp1 Lat Lat2 Lbp Lbr Lcmt1 Lcn2 Ldha Lep Lepr Lgals9 Lgmn Lhcgr Lhx5 Lig1 Lig4 Lipa Lmna Lmod3 Loricrin Lrfn2
Lrp4 Lrrc17 Lrrc56 Lrrc8a Lrrk1 Lrrtm2 Lta Ltb Ltbp4 Ltbr Luc7l Ly6a Lyn Lyz2 Lztr1 M6pr Macroh2a2 Maf Man2a1 Mapkapk3 Mapkbp1 Marchf3 Mark2 Mark4 Marveld2
Mavs Mbd2 Mboat2 Mc2r Mcl1 Mcm2 Mcm4 Mcts1 Mdc1 Mdm2 Med28 Mefv Megf8 Mertk Metap1 Metrn Mettl14 Mettl23 Mettl25 Mettl4 Mfge8 Mfsd1 Mfsd2b Mgat2 Mgrn1
Mgst2 Mid2 Mir142hg Mir144 Mir146 Mir451a Mlh1 Mlkl Mllt10 Mllt6 Mmp13 Mmp15 Mmp2 Mpig6b Mpl Mpp1 Mpv17l2 Mrgprb2 Mri1 Mroh8 Msi2 Mst1r Mstn Msto1 Mtap
Mtarc1 Mtmr11 Mtor Mtss1 Mvk Mxi1 Myb Mybl1 Myc Myct1 Naa10 Nadsyn1 Nalcn Napa Nav1 Naxe Nbeal2 Ncf1 Nckap1l Ncoa2 Ncoa3 Ncor2 Ndfip1 Ndrg3 Nedd9
Nelfa Nemp1 Neu1 Neurl4 Nexmif Nfat5 Nfatc2 Nfe2 Nfe2l2 Nfil3 Nfkb1 Nfkb2 Nfkbia Nfkbiz Ngp Nhej1 Nhlh2 Nhsl2 Nisch Nkx2-3 Nkx2-5 Nlk Nlrc5 Nlrp12 Nlrp1a
Nlrp3 Nlrp9b Nlrx1 Nmnat3 Nmt1 Nnmt Nodal Nol3 Nos3 Notch3 Notum Npc1 Npm1 Npr2 Npy1r Npy2r Nr1h4 Nras Nsd3 Nsmce1 Nsun5 Nt5e Nub1 Nucb1 Nup155
Nxnl2 Oas1c Oca2 Ociad1 Odad2 Odad3 Olah Oprl1 Or1e1c Or9g4 Orai1 Ormdl3 P2ry14 Pabir2 Padi4 Pah Panx2 Pappa2 Parl Parp1 Parp2 Parva Pawr Pax9 Pbx1
Pcgf2 Pclaf Pcm1 Pcmt1 Pcmtd2 Pcsk1 Pdcd1 Pdcd6ip Pdgfc Pdia6 Pdik1l Pdk2 Pdlim7 Pdpk1 Pebp1 Peli1 Pex26 Pfdn1 Pfkm Pgcka1 Pglyrp4 Pgm3 Phactr1 Phc1 Phf19
Phf20 Phf20l1 Phka1 Phrf1 Pias1 Picalm Piezo1 Pik3ap1 Pik3c2a Pik3cd Pikfyve Pitx2 Pkhd1 Pklr Pknox2 Pla2g15 Pla2g5 Plcb1 Plcb2 Plcd1 Plcg2 Pld4 Plek2 Plekha5 Plscr4
Plxna4 Plxnc1 Pnpla5 Podxl2 Pole Pole2 Pole3 Pole4 Polq Pomc Pomk Pou2af1 Ppbp Ppia Ppil1 Ppm1d Ppp1r15a Ppp1r18 Ppp2r5a Ppp2r5c Ppp4r3b Ppp5c Ppt2 Pramel12 Prdm13
Prdm8 Prdx1 Prdx2 Prep Prkaa1 Prkaa2 Prkab1 Prkag1 Prkcd Prkdc Prkg1 Procr Proser2 Prr23a4 Prrg4 Prss33 Prss35 Prss55 Psap Psd Psip1 Psmb11 Pspc1 Psph Pstpip1
Pstpip2 Ptch2 Pten Ptgs1 Ptgs2 Ptp4a1 Ptp4a2 Ptp4a3 Ptpn11 Ptpn2 Ptpn22 Ptpn6 Ptprb Ptprc Ptprz1 Pttg1 Pura Pus1 Qsox1 Rab13 Rab2a Rab39b Rabgap1 Rabl3 Rac1
Rad50 Raf1 Rag1 Rag2 Ranbp17 Rap1gap Rapgef6 Rasa3 Rasgrp1 Rassf2 Rassf5 Raver1 Rbbp4 Rbm10 Rbm20 Rbm38 Rc3h1 Rcbtb2 Rel Relb Retreg2 Rffl Rfk Rgl1 Rgs2
Rgs4 Rhbdf1 Rhobtb3 Rhoh Rigi Rinl Rit1 Rnase11 Rnaseh2a Rnaset2b Rnd2 Rnf115 Rnf128 Rnf20 Rnf223 Rnf43 Ror1 Rora Rorc Rpe Rpgrip1l Rpl12 Rpl27a Rps12 Rps27l
Rpusd2 Rras2 Rrm2b Runx1 Runx2 Ryr1 Ryr2 Sac3d1 Samd9l Satb1 Scarb1 Scarf1 Scg5 Scn8a Scyl1 Sec24b Selenbp1 Sell Sema4d Septin5 Serpinc1 Serpini2 Sesn1 Sgpl1 Sgsh
Sh2b3 Sharpin Shld1 Shmt2 Sinhcaf Sipa1 Sirpa Sirt1 Sirt6 Six1 Skida1 Skil Slc11a1 Slc11a2 Slc12a5 Slc14a1 Slc19a1 Slc20a1 Slc22a29 Slc25a23 Slc25a46 Slc29a3 Slc2a5 Slc37a4 Slc38a7
Slc3a1 Slc40a1 Slc48a1 Slc4a1 Slc4a10 Slc4a4 Slc51b Slc7a7 Slc9b1 Slfn14 Smad3 Smap1 Smcr8 Smg1 Smg6 Smpd1 Smurf2 Snap25 Snca Snd1 Snord50a Snord50b Snx27 Socs3 Sos1
Sp4 Spi1 Spic Spin4 Spink1 Sppl2a Spred1 Spred2 Spta1 Sptb Srd5a2 Srp14 Srpx Srsf5 Sstr2 Ssu2 St8sia6 Stag1 Stat5b Steap3 Stim1 Sting1 Stk11 Stk36 Stoml1
Sugp1 Sulf2 Sult1a1 Sun5 Susd6 Sval1 Syngr1 Tagap1 Tagln2 Tal1 Tank Tas2r139 Tbc1d32 Tbc1d4 Tbc1d7 Tbc1d8b Tbk1 Tbrg1 Tbxa2r Tcaf2 Tceanc2 Tcf21 Tcf3 Tdp2 Tenm4
Tert Tet2 Tgfb1 Tgfbi Thbs2 Tifab Timd6 Timp4 Tincr Tiparp Tk1 Tkfc Tle3 Tle4 Tlr4 Tlr5 Tlr7 Tlr8 Tm4sf20 Tmc7 Tmcc2 Tmem116 Tmem138 Tmem209 Tmem225
Tmem248 Tmem263 Tmem35a Tmem45a Tmem74 Tmprss6 Tnf Tnfaip3 Tnfaip8 Tnfaip8l1 Tnfaip8l2 Tnfrsf11a Tnfrsf11b Tnfrsf13b Tnfsf11 Tnfsf12 Tnfsf13b Tnip1 Tnr Tnrc18 Tns3 Tnxb Tom1l2 Top2a Top2b
Top3b Tox Tph2 Tpi1 Tpo Tpp2 Tppp3 Traf2 Traf3 Traf3ip2 Traf6 Trak1 Trap1 Trappc1 Trappc2l Trat1 Trex1 Trim21 Trim37 Trim50 Trim9 Trip6 Trp53 Trp53bp1 Trp73
Trpc1 Tspan32 Tspan33 Ttc7 Ttc9 Tyk2 Ube2n Ubqln4 Ubtf Ulk1 Unc13d Unc93b1 Ung Uros Usp21 Usp28 Vamp4 Vcan Vhl Vnn3 Vps13b Vps33a Vps4a Vrk3 Was
Wdfy3 Wdr27 Wipf1 Wnt2b Wwox Wwtr1 Xpo5 Xrcc5 Xrcc6 Zbtb16 Zc3h12a Zc3h8 Zcchc17 Zdhhc13 Zeb1 Zfand2b Zfand6 Zfat Zfp14 Zfp160 Zfp236 Zfp281 Zfp354a Zfp36 Zfp521
Zfp629 Zfp871 Zfpm1 Zic2 Zic3 Zkscan7 Zscan10
